Organism: Homo sapiens
Source: TransmiR v3, ChIP-seq

Level 1: binding at a predicted promoter (13):
hsa-mir-10396a, hsa-mir-10396b, hsa-mir-10401, hsa-mir-3648-1, hsa-mir-3648-2, hsa-mir-4477a, hsa-mir-6724-1, hsa-mir-6724-2, hsa-mir-6724-3, hsa-mir-6724-4, hsa-mir-6859-2, hsa-mir-8078, hsa-mir-8089

Transcription factor: PBXIP1 (PBX homeobox interacting protein 1)
